Organism: Rattus norvegicus
Source: Gene Ontology annotations
Aspect: molecular function
Evidence codes: IBA biological aspect of ancestor; ISO sequence orthology; ISS sequence or structural similarity

Genes annotated directly (2):
- Cd1d1 (CD1d1 molecule): enables, ISS; ISO
- Psap (prosaposin): enables, IBA; ISO

GO term: lipid antigen binding
Binding to a lipid antigen.
Identifier: GO:0030882
Parent terms: is a antigen binding; is a lipid binding
Child terms with annotated genes: endogenous lipid antigen binding (1); exogenous lipid antigen binding (1)
